# neurodevelopmental disorder with dysmorphic facies and behavioral abnormalities

Organism: Homo sapiens
Source: GenCC gene-disease validity submissions

Genes (1):
- SRSF1 (serine and arginine rich splicing factor 1): strong (autosomal dominant, Ambry Genetics); strong (autosomal dominant, PanelApp Australia) PMID:37071997; limited (autosomal dominant, G2P); strong (autosomal dominant, Baylor College of Medicine Research Center) PMID:37071997

Identifier: MONDO:0957583
